# Nucleus of the solitary tract, lateral part

Organism: Mus musculus
Source: Enrichr library Allen Brain Atlas
Set type: genes expressed above or below the brain average in a brain structure
Resource: http://www.brain-map.org/

Up-regulated or higher (301):
Wdr70, Mavs, LOC100505478, Hmmr, Pax8, Rrm1, Ing1, Usp8, Taar9, Clu, Cdc7, Apoa5, Olig3, Acad9, Ankrd61, Tyw2, Gsdmd, Slc27a2, Commd8, Kcnk18, Bhmt2, Or10j5, Ghrh, Zfp1, Nup205,
Tff3, Slc4a8, Tex11, Zbtb1, Mafk, Mospd3, Hoxa2, Msgn1, Srprb, Scamp3, Arl2, Phf6, Slc35h1, Tas2r146-ps1, Lin54, Itgax, Pikfyve, Kdm5d, Gja3, Osbpl1a, Vwa2, Mbd3l1, Cep164, Sumo3, Spag4,
Dgcr2, Rnf168, Mfsd1, Hif1a, Eps8l1, Zic3, Plekha3, Atg14, Ly6g6d, C16ORF58, Dnmt3b, Adam9, Pabpc5, Trpv6, Hoxc6, Taf5, Arhgef10, Nsdhl, Armcx5, Itga10, Eif5, Dtd1, Bicdl1, Vsx2, Gemin5,
Arhgef37, Kat5, Hoxb2, Fastkd1, Prg3, Aifm2, Pcsk4, Galr1, Abhd10, Pms1, Il1rl2, Lipe, Angptl6, Il12rb1, Sat2, Zbtb7c, Mthfsd, Trim40, Ubr1, C1galt1c1, Trim72, Fdx1, Cd300lf, Haao, Comtd1, Ccdc82,
Psen1, Usp5, Leprot, Kcnj1, Hmx1, Sfmbt1, Nkrf, Cecr2, Sit1, Adamts3, Dnmt3a, Tmem43, Gpx5, Poglut1, 2510039O18Rik, Pkp1, Vrtn, Klkb1, Limk2, Dnase1l3, Qtrt2, Ido1, Ift74, Rnd2, Helt,
Mtor, Hectd3, Mgam, Kcna5, SLCO1B3, Wfikkn1, Asb12, Ocel1, Tlr5, Phox2a, Btnl9, Ar, Mto1, Ccdc42, Nrl, Ubqln2, Brca1, Mvd, Atp1b4, Lrsam1, Tmem39a, Hjurp, Lyzl6, Arl4c, Fgfr4,
Tigd4, Alms1, Mrpl9, Lrrc34, Pax7, Fam170a, Znhit1, Ghsr, Ly6g6c, Prkar2a, Gadd45gip1, Galr2, Pus7, Urb2, Hmgxb3, Scgb3a1, Mier3, Wif1, Slc18a3, Slc7a7, Tcirg1, Cln8, Lrriq4, Carns1, Rpl37a,
Slc25a40, Bivm, Ube2r2, Ctdp1, Snapc2, Lsp1, Galnt12, Cd151, Cyp7a1, Pdcl2, Oat, Als2cl, Ubfd1, Itpr2, St8sia4, Farsb, Samhd1, Art5, Crebl2, Nfatc2ip, Clec1a, Tbx6, Hoxc4, Dytn, Siglece,
Kcna10, Fech, Pigx, Nmral1, Kcnd1, Abcc9, H3c8, Irak1bp1, Adam7, Plxdc1, Nfyc, Chrnb1, Acbd3, Lats1, Zfhx4, Hoxc5, Golt1b, Angptl2, Or51s1, Phox2b, Pabpc4l, Xpnpep2, Steap4, Slc6a16, Kcna7,
S1pr3, Klf1, Spryd4, Arhgap29, Spdya, Ttc34, Rgs10, DEFB116, Tas2r138, Plekhn1, Fuca2, Adamts14, TAZ, Cdkl1, Itpkb, Sox11, Slc39a6, Tmem80, Caps2, Dynlt2b, Glipr2, Gfus, Dmxl1, Ppp2r3c, Gne,
Gpr75, Mecp2, Ehd4, C16ORF62, Mfap5, Tyms, Bpifa3, Veph1, Dcun1d4, Kcnj13, Snrpd3, Dipk1a, Mpp1, Mrpl19, Lig1, Mrm3, Smarcal1, Acsl3, Cst7, Agap1, Tmco5a, Pigb, Scrib, Odf1, Sdr16c5,
Hoxb5, Aanat, Sucnr1, Il4ra, Mrpl10, Asb2, Nynrin, Creb3l2, C12ORF73, Nod1, Nus1, Ccl11, Eif3f, Nccrp1, Zfp618, Ttc27, R3hdml, Ints11, Tsc1, Pank4, Spint4, Gimap1-gimap5, A4galt, Adam32, Slc34a2

Down-regulated or lower (300):
A3galt2, Accs, Acp2, Agxt, Ahsa1, Alas1, Aldh18a1, Aldh3a2, Alg3, Alkbh7, Amacr, Ambn, Anpep, Antxrl, Anxa13, Apip, Araf, Arf6, Arg1, Arhgap24, Armc5, Arsk, Atg13, Aup1, B3galnt1,
Bcl2l10, Bcl2l2, Bhlha15, Bpifb4, Brox, Bspry, Btg2, C10ORF32, C11ORF24, C12ORF10, C16ORF70, C1ORF54, C5ORF30, Calhm2, Carm1, Cbx2, Ccdc7a, Ccl22, Ccn4, Ccnb1, Ccng1, Cd300e, Cd40, Cdc42ep2, Cdc6,
Cdca3, Cdca7, Cenpm, Chac2, Chchd6, Chsy1, Cinp, Cnot10, Cnot6l, Cog2, Cog8, Col22a1, Comt, Coro1a, Cox7a2, Cul2, Cwf19l1, Cxcl12, Cybb, Cybrd1, CYP3A5, Dcaf12, Dgkg, Dhx30, Dnajc4,
Dnmt3l, Dpagt1, Dscam, Dync1li1, Ect2, Eef1g, Efcab5, Eif3m, Eif4ebp2, Eif4enif1, Exosc7, F13b, F2rl1, F3, FAHD2B, Fam180a, Fam20b, Fancb, Farp2, Fbxw4, Fermt1, Fgf3, Flcn, Fmo1, Fmo2,
Foxh1, G3bp1, Gast, Gbp7, Gin1, Gnmt, Gnpat, Gps1, Grhl1, Gtf3c5, Hacl2, Heatr6, Hsd17b4, Hsd3b2, Hyal1, Ifit1bl2, Ift38, Il18, Isca1, Kansl1, Katnal1, Kcnu1, KIAA1598, Klhdc4, Kmt5b,
Kmt5c, Kras, Ldlrad3, Lect2, Llgl2, Lmbrd1, Lrat, Lrrc18, Lrrc3b, Lrrc40, Lsm11, Lyrm2, Matn4, Mcoln2, Med27, Med6, Med7, Mettl22, Mettl25b, Mettl8, Mical2, Miox, Mis12, Mnd1, Mogat2,
Mpg, Mrpl30, Mrps16, Mtif2, Mtmr10, Myl6b, Nadsyn1, Nars2, Nck2, Nckap1l, Ndufb11, Necap2, Nexn, Nipal2, Nkd1, Nme7, Nono, Nop16, Nox4, Npepps, Nrap, Nudc, Nudt1, Nupr1, Nxnl1,
Or4k2, Orc5, Osgep, Padi6, Pank3, Pard6g, Parvg, Pdc, Pdx1, Pecr, Phf23, Pigyl, Plac1, Plek2, Poglut2, Polr1g, Polr3f, Ppp1r3a, Pprc1, Prdm9, Prr12, Prr14, Prr9, Psmb8, Pum1,
Qpct, Rab24, Rab27a, Rabl2, Rars2, Rbpms, Rcc1, Rchy1, Rcn3, Reep3, Rgmb, Riok2, Rln1, Rnase13, Rnasek, Rnf141, Rnf144b, Rnf180, Rnf2, Rnf8, Rnpc3, Rpap2, Rpe, Rps15, Rps21,
Rsu1, Rtn4rl1, Sar1a, Sav1, Sds, Sdhaf4, Sdhc, Sec63, Sema5b, SERPINA1, Serpina10, SERPINB4, Serpinc1, Sgce, Sh3bp2, Sh3yl1, Shmt1, Slc15a2, Slc16a9, Slc25a35, Slc34a3, Slc4a1ap, Smc5, Smpd4, Smtnl1,
Snrnp70, Snx11, Spata2, Spats2, Spp2, Srpk3, Srpx2, Ssr3, Ssx2ip, Stat6, Sytl4, Tagap, Tapbpl, Tbc1d13, Tdrd3, Tecpr1, Tex13a, Tgm4, Tlcd4, Tlr6, Tmbim6, Tmcc3, Tmem144, Tmem154, Tmem168,
Tmprss11e, Tom1, Trappc9, Trp53rkb, Tspan10, Ube2a, Ube2h, Ube2t, Ucp2, Uhrf1, Uqcrq, Usp4, Vma22, Vti1b, Wdr5, Xpo1, Yipf5, Zbp1, Zcchc9, Zfand6, Zfp346, Zfp42, Zfpl1, ZNF644, Zswim1
